Organism: Homo sapiens
Source: Human Phenotype Ontology gene annotations
Further genes annotated only to more specific terms: 568

Genes with this phenotype in their diseases (31):
- ARX (aristaless related homeobox): Corpus callosum agenesis-abnormal genitalia syndrome (ORPHA:2508, frequent)
- BMPR1B (bone morphogenetic protein receptor type 1B): Fibular aplasia-complex brachydactyly syndrome (ORPHA:2639, very frequent)
- CCDC22 (CCC complex scaffolding subunit CCDC22): 3C syndrome (ORPHA:7, occasional)
- DPYSL5 (dihydropyrimidinase like 5): 3C syndrome (ORPHA:7, occasional)
- DYM (dymeclin): Dyggve-Melchior-Clausen disease (ORPHA:239, frequent)
- GDF5 (growth differentiation factor 5): Fibular aplasia-complex brachydactyly syndrome (ORPHA:2639, very frequent)
- GLE1 (GLE1 RNA export mediator): Lethal congenital contracture syndrome type 1 (ORPHA:1486, very frequent)
- GUSB (glucuronidase beta): Mucopolysaccharidosis type 7 (ORPHA:584, frequent)
- KIF1A (kinesin family member 1A): Hereditary sensory and autonomic neuropathy type 2 (ORPHA:970, very frequent)
- MYBPC1 (myosin binding protein C1): Distal arthrogryposis type 1 (ORPHA:1146, occasional)
- MYH3 (myosin heavy chain 3): Sheldon-Hall syndrome (ORPHA:1147, frequent); Distal arthrogryposis type 1 (ORPHA:1146, occasional)
- NALCN (sodium leak channel, non-selective): Sheldon-Hall syndrome (ORPHA:1147, frequent); Distal arthrogryposis type 1 (ORPHA:1146, occasional)
- NTRK1 (neurotrophic receptor tyrosine kinase 1): Hereditary sensory and autonomic neuropathy type 4 (ORPHA:642, occasional)
- NXN (nucleoredoxin): Autosomal recessive Robinow syndrome (ORPHA:1507, occasional)
- PEPD (peptidase D): Prolidase deficiency (ORPHA:742, very frequent)
- PHF6 (PHD finger protein 6): Borjeson-Forssman-Lehmann syndrome (ORPHA:127, occasional)
- RETREG1 (reticulophagy regulator 1): Hereditary sensory and autonomic neuropathy type 2 (ORPHA:970, very frequent)
- RMRP (RNA component of mitochondrial RNA processing endoribonuclease): Cartilage-hair hypoplasia (ORPHA:175, frequent)
- ROR2 (ROR family WNT receptor 2): Autosomal recessive Robinow syndrome (ORPHA:1507, occasional)
- RSPRY1 (ring finger and SPRY domain containing 1): Progressive spondyloepimetaphyseal dysplasia-short stature-short fourth metatarsals-intellectual disability syndrome (ORPHA:457395, very frequent)
- SATB2 (SATB homeobox 2): SATB2-associated syndrome due to a chromosomal rearrangement (ORPHA:251028, occasional)
- SCN9A (sodium voltage-gated channel alpha subunit 9): Hereditary sensory and autonomic neuropathy type 2 (ORPHA:970, very frequent)
- SHOX (SHOX homeobox): Léri-Weill dyschondrosteosis (ORPHA:240, very frequent)
- TNNI2 (troponin I2, fast skeletal type): Sheldon-Hall syndrome (ORPHA:1147, frequent); Distal arthrogryposis type 1 (ORPHA:1146, occasional)
- TNNT3 (troponin T3, fast skeletal type): Sheldon-Hall syndrome (ORPHA:1147, frequent); Distal arthrogryposis type 1 (ORPHA:1146, occasional)
- TPM2 (tropomyosin 2): Sheldon-Hall syndrome (ORPHA:1147, frequent); Distal arthrogryposis type 1 (ORPHA:1146, occasional)
- VDR (vitamin D receptor): Hypocalcemic vitamin D-resistant rickets (ORPHA:93160, frequent)
- VPS13B (vacuolar protein sorting 13 homolog B): Cohen syndrome (ORPHA:193, occasional)
- VPS35L (VPS35 endosomal protein sorting factor like): 3C syndrome (ORPHA:7, occasional)
- WASHC5 (WASH complex subunit 5): 3C syndrome (ORPHA:7, occasional)
- WNK1 (WNK lysine deficient protein kinase 1): Hereditary sensory and autonomic neuropathy type 2 (ORPHA:970, very frequent)

Phenotype: Abnormal hip bone morphology
An abnormality of the hip bone.
Identifier: HP:0003272
Synonyms: Abnormality of the hip bone; Abnormality of the hips
Parent terms: is a Abnormal pelvic girdle bone morphology
Child terms with annotated genes: Abnormal hip joint morphology (397); Hip dysplasia (260); Abnormal ilium morphology (107); Abnormal pubic bone morphology (47); Abnormal ischium morphology (26); Coxa magna (2); Arthralgia of the hip (9)
